Organism: Rattus norvegicus (genes given as human orthologs)
Source: Harmonizome dataset MoTrPAC Rat Endurance Exercise Training
Set type: tissue sample
Association: gene-tissue sample association by differential expression of gene across tissue samples
Measurement: gene expression by RNA-seq

High expression (88):
CYP26B1 NID1 COL4A4 LAMA2 CD163 FBN1 SLIT1 SORBS1 C1S WBP11 LAMB1 FGL2 COL4A2 CP CFAP65 CALD1 CPED1 LCP1 COL4A3 AOC3 DMRTB1 COL4A5 MYH11 ATXN2L MRC1
LAMC3 AHNAK HERPUD1 FOXP4 CAVIN1 REEP2 SPATA3 NELL1 SMCP STAB1 LCTL UTRN SLFN5 FBXO24 DMD ITGB1 TSACC TGFBR2 MYOCD NOXRED1 NEURL1 CFAP126 IGF1 AARD ITGA1
REEP6 LAMC1 AFAP1 MATN2 SERPINA1 SORD BSPRY ACRBP SPTBN1 STPG4 TLN1 ADH6 LENG8 YBX3 GATC PDE5A SCAF4 DRAP1 BGN JAK2 ROCK2 COX8C RAB10 PRM2 DIS3
DLEC1 CFAP97D1 DKKL1 KNOP1 CYBB GGN CDH11 UBB ITGBL1 CMTM1 TESK1 COL4A1 FLNA

Gene list: t63-testes_consensus
